# negative regulation of protein transport

Organism: Homo sapiens
Source: Harmonizome dataset GO Biological Process Annotations 2023
Set type: biological process
Association: gene-biological process associations from curated gene annotations
Measurement: association by literature curation

Any process that stops, prevents, or reduces the frequency, rate or extent of the directed movement of a protein into, out of or within a cell, or between cells, by means of some agent such as a transporter or pore. (Gene Ontology, GO_0051224)

Genes (26):
CYP51A1, ADTRP, DPH3, DRD2, DDI2, NDFIP1, PKDCC, SERGEF, NDFIP2, ADIPOQ, SNX3, IL12A, RHBDF1, ERP29, IL12B, INS, APOE, HMGCR, DRD3, RHBDF2, SNX12, PPM1F, CSK, RSAD2, WWP2,
DRD4

Link: http://amigo.geneontology.org/amigo/term/GO_0051224
